Organism: Homo sapiens
Source: miEAA, NPInter mature

microRNAs (15):
hsa-miR-1228-3p, hsa-miR-299-3p, hsa-miR-122-3p, hsa-miR-329-3p, hsa-miR-23b-3p, hsa-miR-6088, hsa-miR-136-3p, hsa-miR-143-3p, hsa-miR-23a-3p, hsa-miR-4770, hsa-miR-95-3p, hsa-miR-944, hsa-miR-130a-3p, hsa-miR-205-3p, hsa-miR-362-3p

microRNA set: CARD8
